microRNA set: Renal cell carcinoma
Species: Mus musculus
Database: miEAA, KEGG mature

microRNAs (188):
mmu-let-7b-5p, mmu-miR-101a-3p, mmu-miR-101b-3p, mmu-miR-103-3p, mmu-miR-106a-5p, mmu-miR-107-3p, mmu-miR-10a-5p, mmu-miR-10b-5p, mmu-miR-1187, mmu-miR-1192, mmu-miR-1198-5p, mmu-miR-1199-5p, mmu-miR-122-5p, mmu-miR-124-3p, mmu-miR-125b-5p, mmu-miR-126a-3p, mmu-miR-126a-5p, mmu-miR-129-5p, mmu-miR-130b-3p, mmu-miR-132-3p, mmu-miR-133a-3p, mmu-miR-136-5p, mmu-miR-138-5p, mmu-miR-141-3p, mmu-miR-143-3p,
mmu-miR-144-3p, mmu-miR-145a-5p, mmu-miR-146a-5p, mmu-miR-148a-3p, mmu-miR-148b-3p, mmu-miR-149-5p, mmu-miR-150-5p, mmu-miR-152-3p, mmu-miR-155-5p, mmu-miR-15a-5p, mmu-miR-16-5p, mmu-miR-17-3p, mmu-miR-17-5p, mmu-miR-181a-5p, mmu-miR-181b-5p, mmu-miR-182-5p, mmu-miR-1892, mmu-miR-1896, mmu-miR-1898, mmu-miR-1927, mmu-miR-1953, mmu-miR-1958, mmu-miR-1960, mmu-miR-1983, mmu-miR-199a-3p,
mmu-miR-199a-5p, mmu-miR-19b-3p, mmu-miR-1a-3p, mmu-miR-1b-5p, mmu-miR-200a-3p, mmu-miR-200b-3p, mmu-miR-200c-3p, mmu-miR-208a-5p, mmu-miR-20a-5p, mmu-miR-20b-5p, mmu-miR-210-3p, mmu-miR-2136, mmu-miR-214-3p, mmu-miR-2183, mmu-miR-221-3p, mmu-miR-222-3p, mmu-miR-223-3p, mmu-miR-224-5p, mmu-miR-23a-3p, mmu-miR-23b-3p, mmu-miR-24-3p, mmu-miR-26a-5p, mmu-miR-291a-3p, mmu-miR-291b-3p, mmu-miR-294-3p,
mmu-miR-295-3p, mmu-miR-296-3p, mmu-miR-297a-5p, mmu-miR-297b-3p, mmu-miR-298-5p, mmu-miR-29b-1-5p, mmu-miR-29b-2-5p, mmu-miR-29b-3p, mmu-miR-29c-3p, mmu-miR-301b-3p, mmu-miR-302d-3p, mmu-miR-3057-3p, mmu-miR-3062-5p, mmu-miR-3064-5p, mmu-miR-3067-5p, mmu-miR-3082-5p, mmu-miR-3085-3p, mmu-miR-3090-3p, mmu-miR-3095-5p, mmu-miR-30e-5p, mmu-miR-31-5p, mmu-miR-3100-5p, mmu-miR-3108-5p, mmu-miR-324-3p, mmu-miR-326-3p,
mmu-miR-329-3p, mmu-miR-330-5p, mmu-miR-335-3p, mmu-miR-338-3p, mmu-miR-340-5p, mmu-miR-342-3p, mmu-miR-342-5p, mmu-miR-344d-3p, mmu-miR-344e-3p, mmu-miR-344f-3p, mmu-miR-344f-5p, mmu-miR-345-3p, mmu-miR-34b-5p, mmu-miR-350-3p, mmu-miR-362-3p, mmu-miR-362-5p, mmu-miR-377-3p, mmu-miR-378a-3p, mmu-miR-381-3p, mmu-miR-384-3p, mmu-miR-3964, mmu-miR-3971, mmu-miR-410-3p, mmu-miR-412-3p, mmu-miR-425-5p,
mmu-miR-450b-3p, mmu-miR-451a, mmu-miR-463-3p, mmu-miR-466a-3p, mmu-miR-466a-5p, mmu-miR-466b-3p, mmu-miR-466c-3p, mmu-miR-466d-3p, mmu-miR-466d-5p, mmu-miR-466e-3p, mmu-miR-466e-5p, mmu-miR-466f-3p, mmu-miR-466h-5p, mmu-miR-466i-3p, mmu-miR-466i-5p, mmu-miR-466j, mmu-miR-466k, mmu-miR-466l-3p, mmu-miR-466l-5p, mmu-miR-466m-3p, mmu-miR-466m-5p, mmu-miR-466n-3p, mmu-miR-466n-5p, mmu-miR-466o-3p, mmu-miR-466p-3p,
mmu-miR-466p-5p, mmu-miR-466q, mmu-miR-467f, mmu-miR-467g, mmu-miR-489-3p, mmu-miR-495-3p, mmu-miR-499-5p, mmu-miR-5101, mmu-miR-511-3p, mmu-miR-5113, mmu-miR-5116, mmu-miR-5120, mmu-miR-539-3p, mmu-miR-539-5p, mmu-miR-541-5p, mmu-miR-590-3p, mmu-miR-667-3p, mmu-miR-669a-3-3p, mmu-miR-669a-3p, mmu-miR-669b-5p, mmu-miR-669f-3p, mmu-miR-669m-3p, mmu-miR-669m-5p, mmu-miR-669o-3p, mmu-miR-703,
mmu-miR-706, mmu-miR-709, mmu-miR-741-3p, mmu-miR-758-3p, mmu-miR-7b-5p, mmu-miR-871-5p, mmu-miR-873a-5p, mmu-miR-874-3p, mmu-miR-878-5p, mmu-miR-883a-3p, mmu-miR-883b-3p, mmu-miR-9-5p, mmu-miR-93-5p
